Prolonged bleeding time
Homo sapiens, Human Phenotype Ontology gene annotations

Prolongation of the time taken for a standardized skin cut of fixed depth and length to stop bleeding.

Identifier: HP:0003010
Synonyms: Increased bleeding time
Parent terms: is a Abnormal bleeding

Genes with this phenotype in their diseases (48):
- AGGF1 (angiogenic factor with G-patch and FHA domains 1): Capillary-lymphatic-venous malformation with segmental distribution (ORPHA:90308, occasional)
- AP3B1 (adaptor related protein complex 3 subunit beta 1): Hermansky-Pudlak syndrome 2 (OMIM:608233, 1/1)
- BMS1 (BMS1 ribosome biogenesis factor): Aplasia cutis congenita (ORPHA:1114, occasional)
- CALR (calreticulin): Essential thrombocythemia (ORPHA:3318, very frequent)
- CD36 (CD36 molecule (CD36 blood group)): platelet-type bleeding disorder 10 (OMIM:608404)
- COL1A1 (collagen type I alpha 1 chain): Classical Ehlers-Danlos syndrome (ORPHA:287, occasional)
- COL5A1 (collagen type V alpha 1 chain): Classical Ehlers-Danlos syndrome (ORPHA:287, occasional)
- COL5A2 (collagen type V alpha 2 chain): Classical Ehlers-Danlos syndrome (ORPHA:287, occasional)
- CREB3L1 (cAMP responsive element binding protein 3 like 1): osteogenesis imperfecta type 16 (OMIM:616229, 1/1)
- DLL4 (delta like canonical Notch ligand 4): Aplasia cutis congenita (ORPHA:1114, occasional)
- DTNBP1 (dystrobrevin binding protein 1): Hermansky-Pudlak syndrome 7 (OMIM:614076, 1/1)
- F2 (coagulation factor II, thrombin): congenital prothrombin deficiency (OMIM:613679)
- F5 (coagulation factor V): congenital factor V deficiency (OMIM:227400)
- FYB1 (FYN binding protein 1): thrombocytopenia 3 (OMIM:273900, 2/3)
- GATA1 (GATA binding protein 1): beta-thalassemia-X-linked thrombocytopenia syndrome (OMIM:314050)
- GATA2 (GATA binding protein 2): GATA2 deficiency spectrum (ORPHA:228423, very frequent)
- GFI1B (growth factor independent 1B transcriptional repressor): platelet-type bleeding disorder 17 (OMIM:187900, 4/4)
- GP1BA (glycoprotein Ib platelet subunit alpha): platelet-type von Willebrand disease (OMIM:177820); Bernard-Soulier syndrome (OMIM:231200)
- GP1BB (glycoprotein Ib platelet subunit beta): Bernard-Soulier syndrome (OMIM:231200)
- GP6 (glycoprotein VI platelet): platelet-type bleeding disorder 11 (OMIM:614201, 1/1)
- GP9 (glycoprotein IX platelet): Bernard-Soulier syndrome (OMIM:231200)
- HPS1 (HPS1 biogenesis of lysosomal organelles complex 3 subunit 1): Hermansky-Pudlak syndrome 1 (OMIM:203300)
- HPS5 (HPS5 biogenesis of lysosomal organelles complex 2 subunit 2): Hermansky-Pudlak syndrome 5 (OMIM:614074, 1/1)
- HPS6 (HPS6 biogenesis of lysosomal organelles complex 2 subunit 3): Hermansky-Pudlak syndrome 6 (OMIM:614075, 3/3)
- ITGA2B (integrin subunit alpha 2b): Glanzmann thrombasthenia 1 (OMIM:273800); Glanzmann thrombasthenia (ORPHA:849, very frequent)
- ITGB3 (integrin subunit beta 3): Glanzmann thrombasthenia (ORPHA:849, very frequent); Glanzmann thrombasthenia 2 (OMIM:619267)
- ITGB4 (integrin subunit beta 4): Aplasia cutis congenita (ORPHA:1114, occasional)
- JAK2 (Janus kinase 2): Essential thrombocythemia (ORPHA:3318, very frequent)
- MAP2K2 (mitogen-activated protein kinase kinase 2): Neurofibromatosis-Noonan syndrome (ORPHA:638, frequent)
- MPL (MPL proto-oncogene, thrombopoietin receptor): Essential thrombocythemia (ORPHA:3318, very frequent)
- MYH9 (myosin heavy chain 9): macrothrombocytopenia and granulocyte inclusions with or without nephritis or sensorineural hearing loss (OMIM:155100); MYH9-related syndromic thrombocytopenia (ORPHA:182050, frequent)
- MYRF (myelin regulatory factor): cardiac-urogenital syndrome (OMIM:618280, 1/2)
- NBEAL2 (neurobeachin like 2): gray platelet syndrome (OMIM:139090)
- NF1 (neurofibromin 1): Neurofibromatosis-Noonan syndrome (ORPHA:638, frequent)
- PIK3CA (phosphatidylinositol-4,5-bisphosphate 3-kinase catalytic subunit alpha): Capillary-lymphatic-venous malformation with segmental distribution (ORPHA:90308, occasional)
- PLEC (plectin): Aplasia cutis congenita (ORPHA:1114, occasional)
- RASGRP2 (RAS guanyl releasing protein 2): platelet-type bleeding disorder 18 (OMIM:615888, 3/3)
- RIN2 (Ras and Rab interactor 2): RIN2 syndrome (OMIM:613075, 3/3)
- RUNX1 (RUNX family transcription factor 1): hereditary thrombocytopenia and hematological cancer predisposition syndrome associated with RUNX1 (OMIM:601399, 14/14)
- SH2B3 (SH2B adaptor protein 3): Essential thrombocythemia (ORPHA:3318, very frequent)
- SLC35A1 (solute carrier family 35 member A1): SLC35A1-CDG (ORPHA:238459, very frequent)
- TEK (TEK receptor tyrosine kinase): Blue rubber bleb nevus syndrome (ORPHA:1059, very frequent)
- TET2 (tet methylcytosine dioxygenase 2): Essential thrombocythemia (ORPHA:3318, very frequent)
- THBS2 (thrombospondin 2): Ehlers-Danlos syndrome, classic-like, 3 (OMIM:620865, 3/3)
- TP53 (tumor protein p53): Essential thrombocythemia (ORPHA:3318, very frequent)
- UBA2 (ubiquitin like modifier activating enzyme 2): Aplasia cutis congenita (ORPHA:1114, occasional)
- VWF (von Willebrand factor): von Willebrand disease 1 (OMIM:193400); von Willebrand disease 3 (OMIM:277480)
- WAS (WASP actin nucleation promoting factor): Wiskott-Aldrich syndrome (OMIM:301000); Wiskott-Aldrich syndrome (ORPHA:906, very frequent)
